Disease: Fibrous Dysplasia
Species: Homo sapiens
Database: DisGeNET, all sources
UMLS: C0259779
Class: Congenital Abnormality

Score 0.1 to 0.3 (1):
GNAS

Score below 0.1, mostly text-mined (52):
- FGF23 (fibroblast growth factor 23)
- COASY (Coenzyme A synthase)
- FOLH1 (folate hydrolase 1)
- GH1 (growth hormone 1)
- IL6 (interleukin 6)
- TNFSF11 (TNF superfamily member 11)
- APRT (adenine phosphoribosyltransferase)
- AR (androgen receptor)
- RUNX2 (RUNX family transcription factor 2)
- CDK4 (cyclin dependent kinase 4)
- CREB1 (cAMP responsive element binding protein 1)
- MDM2 (MDM2 proto-oncogene)
- MFAP1 (microfibril associated protein 1)
- POSTN (periostin)
- ADRA1A (adrenoceptor alpha 1A)
- ADRA2B (adrenoceptor alpha 2B)
- BGLAP (bone gamma-carboxyglutamate protein)
- BMP2 (bone morphogenetic protein 2)
- BRS3 (bombesin receptor subtype 3)
- CAMP (cathelicidin antimicrobial peptide)
- COL1A1 (collagen type I alpha 1 chain)
- CTNNB1 (catenin beta 1)
- CFD (complement factor D)
- EDNRA (endothelin receptor type A)
- GHR (growth hormone receptor)
- GPR42 (G protein-coupled receptor 42)
- IGF1 (insulin like growth factor 1)
- IGFBP3 (insulin like growth factor binding protein 3)
- SMAD6 (SMAD family member 6)
- MAS1 (MAS1 proto-oncogene, G protein-coupled receptor)
- MT-CO2 (mitochondrially encoded cytochrome c oxidase II)
- NF1 (neurofibromin 1)
- FURIN (furin, paired basic amino acid cleaving enzyme)
- CFP (complement factor properdin)
- PRKAR1A (protein kinase cAMP-dependent type I regulatory subunit alpha)
- PTH (parathyroid hormone)
- PTGS2 (prostaglandin-endoperoxide synthase 2)
- S100A1 (S100 calcium binding protein A1)
- S100B (S100 calcium binding protein B)
- SH3BP2 (SH3 domain binding protein 2)
- SSTR4 (somatostatin receptor 4)
- LEPQTL1 (Leptin, serum levels of)
- LPAR2 (lysophosphatidic acid receptor 2)
- ADAMTS2 (ADAM metallopeptidase with thrombospondin type 1 motif 2)
- CXCR6 (C-X-C motif chemokine receptor 6)
- SMUG1 (single-strand-selective monofunctional uracil-DNA glycosylase 1)
- B3GAT1 (beta-1,3-glucuronyltransferase 1)
- HDAC8 (histone deacetylase 8)
- ACKR3 (atypical chemokine receptor 3)
- ANBC (Aneurysmal bone cysts)
- DLEU7 (deleted in lymphocytic leukemia 7)
- MTCO2P12 (MT-CO2 pseudogene 12)
